# kinesin complex

Organism: Homo sapiens
Source: Harmonizome dataset COMPARTMENTS Experimental Protein Localization Evidence Scores
Set type: cellular component
Association: protein-cellular component associations by integrating evidence from experimental studies
Measurement: association by data aggregation

Any complex that includes a dimer of molecules from the kinesin superfamily, a group of related proteins that contain an extended region of predicted alpha-helical coiled coil in the main chain that likely produces dimerization. The native complexes of several kinesin family members have also been shown to contain additional peptides, often designated light chains as all of the noncatalytic subunits that are currently known are smaller than the chain that contains the motor unit. Kinesin complexes generally possess a force-generating enzymatic activity, or motor, which converts the free energy of the gamma phosphate bond of ATP into mechanical work. (Gene Ontology, GO_0005871)

Genes (3):
- CAMSAP2 (calmodulin regulated spectrin associated protein family member 2)
- RPP30 (ribonuclease P/MRP subunit p30)
- MICALL1 (MICAL like 1)
